# Ventricular Preexcitation

Organism: Homo sapiens
Source: Enrichr library GeDiPNet 2023
Set type: genes associated with a disease
Resource: http://gedipnet.bicnirrh.res.in/

Genes (12):
MT-ATP6, MT-CO1, MT-CO3, MT-CYB, MT-ND1, MT-ND2, MT-ND4, MT-ND4L, MT-ND5, MT-ND6, NDUFS2, PRKAG2
